Set: 17150101-TableS1j
Species: Homo sapiens
Database: Harmonizome dataset GeneSigDB Published Gene Signatures
Study: PMID:17150101
Link: http://genesigdb.org/genesigdb/signaturedetail.jsp?signatureId=17150101-TableS1j
Set type: PubMedID
Association: gene-PubMedID associations by PubMedID of publication reporting gene signature
Measurement: association by data aggregation

Genes (19):
SOSTDC1, TUSC3, H1-2, SCNN1A, LFNG, KLF2, UBE2E3, VOPP1, KLF5, SCGB1D2, SCGB2A2, S100P, HGSNAT, PLA2G2A, FUCA1, LILRA2, DUSP1, CAPN9, NET1
